RAD21 (part 3 of 4)
Homo sapiens, Harmonizome dataset ENCODE Transcription Factor Targets

RAD21 homolog (S. pombe). The protein encoded by this gene is highly similar to the gene product of Schizosaccharomyces pombe rad21, a gene involved in the repair of DNA double-strand breaks, as well as in chromatid cohesion during mitosis. This protein is a nuclear phospho-protein, which becomes hyperphosphorylated in cell cycle M phase. The highly regulated association of this protein with mitotic chromatin specifically at the centromere region suggests its role in sister chromatid cohesion in mitotic cells. [provided by RefSeq, Jul 2008] (NCBI Entrez Gene Database, 5885)

Link: http://www.ncbi.nlm.nih.gov/gene/5885
Set type: transcription factor
Association: target gene-transcription factor associations by binding of transcription factor near transcription start site of gene
Measurement: transcription factor DNA-binding by ChIP-seq

Genes, continued:
HNRNPM, HNRNPR, HNRNPU, HNRNPUL1, HNRNPUL2, HNRNPUL2-BSCL2, HOATZ, HOGA1, HOMER1, HOMER2, HOMER3, HOMEZ, HOOK1, HOOK2, HOOK3, HORMAD2, HOTAIR, HOTAIRM1, HOTTIP, HOXA1, HOXA10, HOXA10-HOXA9, HOXA13, HOXA2, HOXA3,
HOXA4, HOXA5, HOXA9, HOXB2, HOXB4, HOXB5, HOXB6, HOXB7, HOXB9, HOXC10, HOXC11, HOXC12, HOXC13, HOXC4, HOXC5, HOXC6, HOXC8, HOXD1, HOXD10, HOXD12, HOXD13, HOXD3, HOXD4, HOXD8, HP,
HP1BP3, HPCA, HPCAL1, HPD, HPDL, HPF1, HPGD, HPGDS, HPN, HPR, HPRT1, HPS1, HPS3, HPS5, HPS6, HPSE, HPSE2, HPX, HR, HRAS, HRCT1, HRH1, HRH2, HRH3, HRH4,
HRK, HROB, HS1BP3, HS2ST1, HS3ST1, HS3ST2, HS3ST3A1, HS3ST3B1, HS3ST4, HS3ST5, HS3ST6, HS6ST1, HS6ST3, HSBP1, HSBP1L1, HSCB, HSD11B2, HSD17B1, HSD17B10, HSD17B11, HSD17B12, HSD17B14, HSD17B2, HSD17B4, HSD17B6,
HSD17B7, HSD3B7, HSD52, HSDL1, HSDL2, HSF1, HSF2, HSF2BP, HSF4, HSF5, HSFY2, HSH2D, HSP90AA1, HSP90AB1, HSP90B1, HSPA12A, HSPA12B, HSPA13, HSPA14, HSPA1L, HSPA2, HSPA4, HSPA4L, HSPA5, HSPA7,
HSPA9, HSPB1, HSPB2, HSPB2-C11orf52, HSPB6, HSPB7, HSPB8, HSPB9, HSPBAP1, HSPBP1, HSPD1, HSPE1, HSPE1-MOB4, HSPG2, HSPH1, HTATSF1, HTR1A, HTR1B, HTR1D, HTR1E, HTR2B, HTR2C, HTR3A, HTR3B, HTR4,
HTR5A, HTR6, HTR7, HTR7P1, HTRA1, HTRA2, HTRA3, HTRA4, HTT, HTT-AS, HUNK, HUS1, HUWE1, HVCN1, HYAL2, HYAL3, HYCC1, HYCC2, HYDIN, HYI, HYKK, HYMAI, HYOU1, HYPK, IAH1,
IAPP, IARS1, IARS2, IBA57, IBTK, ICA1, ICA1L, ICAM1, ICAM2, ICAM3, ICAM4, ICAM5, ICE1, ICE2, ICMT, ICOSLG, ID1, ID2, ID3, ID4, IDE, IDH1, IDH2, IDH3A, IDH3B,
IDH3G, IDI1, IDNK, IDO1, IDS, IDUA, IER2, IER3, IER3IP1, IER5, IER5L, IFFO1, IFFO2, IFI16, IFI27L1, IFI27L2, IFI30, IFI35, IFI6, IFIH1, IFIT1, IFIT2, IFIT3, IFIT5, IFITM1,
IFITM2, IFITM3, IFITM5, IFNA4, IFNAR1, IFNAR2, IFNB1, IFNG, IFNGR1, IFNGR2, IFNW1, IFRD1, IFRD2, IFT122, IFT140, IFT172, IFT20, IFT22, IFT25, IFT27, IFT38, IFT46, IFT52, IFT57, IFT74,
IFT80, IFT81, IFT88, IGBP1, IGDCC3, IGDCC4, IGF1, IGF1R, IGF2, IGF2-AS, IGF2BP1, IGF2BP2, IGF2BP3, IGF2R, IGFALS, IGFBP1, IGFBP2, IGFBP3, IGFBP4, IGFBP5, IGFBP6, IGFBP7, IGFBPL1, IGFLR1, IGHMBP2,
IGSF1, IGSF11, IGSF22, IGSF23, IGSF3, IGSF6, IGSF9, IGSF9B, IHH, IK, IKBIP, IKBKB, IKBKE, IKBKG, IKZF1, IKZF2, IKZF3, IKZF4, IKZF5, IL10RA, IL10RB, IL11, IL11RA, IL12A, IL12B,
IL12RB2, IL13, IL13RA1, IL13RA2, IL15, IL15RA, IL16, IL17C, IL17D, IL17RA, IL17RB, IL17RC, IL17RD, IL17RE, IL17REL, IL18, IL18BP, IL18R1, IL19, IL1A, IL1B, IL1R2, IL1RAP, IL1RAPL1, IL1RAPL2,
IL20, IL20RA, IL20RB, IL21R, IL22RA1, IL22RA2, IL24, IL27, IL27RA, IL2RB, IL32, IL33R, IL36B, IL36G, IL36R, IL3RA, IL4, IL40, IL4I1, IL4R, IL6, IL6R, IL6ST, IL7, IL7R,
IL9, IL9R, ILDR1, ILDR2, ILF2, ILF3, ILK, ILKAP, ILRUN, IMMP1L, IMMP2L, IMMT, IMP3, IMP4, IMPA1, IMPA2, IMPDH1, IMPDH2, INA, INAFM1, INAVA, INCA1, INCENP, INE1, INF2,
ING1, ING2, ING3, ING4, ING5, INHA, INHBA, INHBB, INHBE, INIP, INKA1, INKA2, INMT, INMT-MINDY4, INO80, INO80B, INO80B-WBP1, INO80C, INO80D, INO80E, INPP1, INPP4A, INPP4B, INPP5A, INPP5B,
INPP5D, INPP5E, INPP5F, INPP5K, INPPL1, INS, INS-IGF2, INSIG1, INSIG2, INSL3, INSL6, INSM1, INSM2, INSR, INSRR, INSYN2A, INSYN2B, INTS1, INTS10, INTS11, INTS12, INTS13, INTS15, INTS3, INTS4,
INTS5, INTS6, INTS6L, INTS7, INTS8, INTS9, INVS, IP6K2, IP6K3, IPCEF1, IPMK, IPO13, IPO4, IPO7, IPO8, IPO9, IQCB1, IQCC, IQCE, IQCH, IQCK, IQCN, IQGAP1, IQGAP2, IQGAP3,
IQSEC1, IQUB, IRAG1, IRAG1-AS1, IRAG2, IRAK1, IRAK1BP1, IRAK2, IRAK3, IRAK4, IREB2, IRF1, IRF2, IRF2BP1, IRF2BP2, IRF2BPL, IRF3, IRF4, IRF5, IRF6, IRF7, IRF8, IRF9, IRGM, IRGQ,
IRS1, IRS2, IRS4, IRX1, IRX2, IRX2-DT, IRX3, IRX4, IRX5, IRX6, ISCA1, ISCA2, ISCU, ISG15, ISG20, ISG20L2, ISL1, ISL2, ISLR, ISLR2, ISM1, ISOC1, ISOC2, IST1, ISY1,
ISY1-RAB43, ISYNA1, ITCH, ITFG1, ITFG2, ITGA1, ITGA10, ITGA11, ITGA2, ITGA3, ITGA4, ITGA5, ITGA6, ITGA7, ITGA8, ITGA9, ITGAE, ITGAL, ITGAV, ITGAX, ITGB1, ITGB1BP1, ITGB1BP2, ITGB2, ITGB3,
ITGB3BP, ITGB4, ITGB5, ITGB6, ITGB8, ITGBL1, ITIH1, ITIH5, ITLN1, ITLN2, ITM2A, ITM2B, ITM2C, ITPA, ITPK1, ITPKA, ITPKB, ITPKC, ITPR1, ITPR2, ITPR3, ITPRIP, ITPRIPL2, ITSN1, ITSN2,
IVD, IVNS1ABP, IWS1, IZUMO2, IZUMO4, JADE1, JADE2, JADE3, JAG1, JAG2, JAGN1, JAK1, JAK2, JAKMIP1, JAKMIP2, JAM2, JAM3, JAML, JARID2, JCAD, JDP2, JHY, JKAMP, JMJD1C, JMJD6,
JMJD7, JMJD7-PLA2G4B, JMJD8, JMY, JOSD1, JOSD2, JPH1, JPH2, JPT1, JPT2, JPX, JRK, JRKL, JTB, JUN, JUNB, JUND, JUP, KAAG1, KANK1, KANK2, KANK3, KANK4, KANSL1, KANSL1L,
KANSL2, KANSL3, KARS1, KAT2B, KAT5, KAT6A, KAT6B, KAT7, KAT8, KATNA1, KATNAL1, KATNB1, KATNBL1, KAZALD1, KAZN, KBTBD13, KBTBD2, KBTBD3, KBTBD4, KBTBD6, KBTBD7, KCMF1, KCNA1, KCNA2, KCNA3,
KCNA4, KCNA6, KCNA7, KCNAB2, KCNB1, KCNB2, KCNC1, KCNC3, KCNC4, KCND1, KCND2, KCND3, KCNE1, KCNE2, KCNE3, KCNE5, KCNF1, KCNG1, KCNG2, KCNG3, KCNG4, KCNH1, KCNH2, KCNH3, KCNH4,
KCNH6, KCNH7, KCNH8, KCNIP1, KCNIP2, KCNIP4, KCNJ11, KCNJ12, KCNJ18, KCNJ2, KCNJ3, KCNJ4, KCNJ5-AS1, KCNJ6, KCNJ8, KCNK1, KCNK10, KCNK12, KCNK13, KCNK15, KCNK2, KCNK4, KCNK5, KCNK6, KCNK9,
KCNMA1, KCNMB1, KCNMB3, KCNMB4, KCNN2, KCNN3, KCNN4, KCNQ1OT1, KCNQ3, KCNQ4, KCNQ5, KCNRG, KCNS1, KCNS2, KCNS3, KCNT1, KCNT2, KCNU1, KCNV1, KCTD10, KCTD11, KCTD12, KCTD13, KCTD14, KCTD15,
KCTD16, KCTD18, KCTD19, KCTD2, KCTD20, KCTD21, KCTD3, KCTD5, KCTD6, KCTD7, KCTD8, KCTD9, KDELR1, KDELR2, KDELR3, KDF1, KDM1A, KDM1B, KDM2A, KDM2B, KDM3A, KDM3B, KDM4A, KDM4B, KDM4C,
KDM4D, KDM5B, KDM5C, KDM6A, KDM6B, KDM7A, KDM8, KDR, KDSR, KEAP1, KEL, KGD4, KHDC1, KHDC3L, KHDC4, KHDRBS1, KHDRBS2, KHDRBS3, KHK, KHNYN, KHSRP, KIAA0040, KIAA0087, KIAA0232, KIAA0319,
KIAA0319L, KIAA0513, KIAA0586, KIAA0825, KIAA0930, KIAA1143, KIAA1191, KIAA1217, KIAA1328, KIAA1549, KIAA1549L, KIAA1586, KIAA1614, KIAA1671, KIAA1958, KIAA2013, KICS2, KIDINS220, KIF11, KIF13A, KIF13B, KIF14, KIF15, KIF16B, KIF17,
KIF18A, KIF18B, KIF1A, KIF1B, KIF1C, KIF20A, KIF20B, KIF21A, KIF22, KIF23, KIF24, KIF25, KIF26A, KIF26B, KIF27, KIF2A, KIF2B, KIF2C, KIF3A, KIF3B, KIF3C, KIF4A, KIF5A, KIF5B, KIF5C,
KIF6, KIF9, KIFAP3, KIFBP, KIFC1, KIFC2, KIFC3, KIRREL1, KIRREL2, KIRREL3, KIRREL3-AS3, KISS1R, KIT, KITLG, KIZ, KL, KLB, KLC1, KLC2, KLC3, KLC4, KLF1, KLF10, KLF11, KLF12,
KLF13, KLF14, KLF15, KLF16, KLF2, KLF3, KLF4, KLF5, KLF6, KLF7, KLF8, KLF9, KLHDC1, KLHDC10, KLHDC2, KLHDC3, KLHDC4, KLHDC7A, KLHDC8B, KLHDC9, KLHL1, KLHL10, KLHL11, KLHL12, KLHL13,
KLHL14, KLHL15, KLHL17, KLHL18, KLHL2, KLHL20, KLHL21, KLHL22, KLHL23, KLHL24, KLHL25, KLHL26, KLHL27, KLHL28, KLHL29, KLHL3, KLHL30, KLHL32, KLHL33, KLHL35, KLHL36, KLHL38, KLHL4, KLHL40, KLHL42,
KLHL5, KLHL6, KLHL7, KLHL8, KLHL9, KLK10, KLK12, KLK13, KLK3, KLK4, KLK6, KLK8, KLKP1, KLLN, KLRC2, KLRC4, KLRC4-KLRK1, KLRG2, KMO, KMT2A, KMT2B, KMT2C, KMT2D, KMT2E, KNDC1,
KNL1, KNOP1, KNSTRN, KNTC1, KPNA1, KPNA3, KPNA4, KPNA6, KPNA7, KPRP, KPTN, KRABD1, KRABD3, KRAS, KRCC1, KREMEN1, KREMEN2, KRI1, KRIT1, KRR1, KRT15, KRT16, KRT17, KRT18, KRT19,
KRT19P2, KRT222, KRT3, KRT33B, KRT34, KRT5, KRT6A, KRT7, KRT78, KRT8, KRT80, KRT81, KRT82, KRT83, KRT85, KRT8P41, KRTAP1-1, KRTAP10-12, KRTAP10-4, KRTAP10-7, KRTAP12-2, KRTAP2-1, KRTAP2-4, KRTAP4-6, KRTAP5-10,
KRTAP5-5, KRTAP5-8, KRTAP7-1, KRTAP9-3, KRTCAP2, KRTCAP3, KSR1, KSR2, KTI12, KTN1, KTN1-AS1, KXD1, KY, KYAT1, KYAT3, KYNU, L1CAM, L1TD1, L2HGDH, L3HYPDH, L3MBTL1, L3MBTL2, L3MBTL4, LACC1, LACTB,
LACTB2, LACTBL1, LAGE3, LAMA2, LAMA3, LAMA4, LAMA5, LAMB1, LAMB2, LAMB3, LAMC1, LAMC2, LAMC3, LAMP1, LAMP2, LAMP3, LAMP5, LAMTOR1, LAMTOR2, LAMTOR4, LAMTOR5, LANCL2, LANCL3, LAP3, LAPTM4A,
LAPTM4B, LAPTM5, LARGE1, LARGE2, LARP1, LARP1B, LARP4, LARP6, LARP7, LARS1, LARS2, LAS1L, LASP1, LAT2, LATS1, LATS2, LAYN, LBH, LBR, LBX1, LBX2, LCA5, LCA5L, LCAT, LCE1F,
LCE3A, LCLAT1, LCMT1, LCMT2, LCN1, LCN10, LCN12, LCN15, LCN2, LCN8, LCNL1, LCOR, LCORL, LCTL, LDAH, LDB1, LDB2, LDB3, LDHA, LDHAL6A, LDHB, LDHC, LDHD, LDLR, LDLRAD1,
LDLRAD3, LDLRAD4, LDLRAP1, LDOC1, LEAP2, LEF1, LEKR1, LEMD1, LEMD2, LENEP, LENG1, LENG8, LENG9, LEO1, LEPR, LEPROT, LETM1, LETM2, LETMD1, LFNG, LGALS1, LGALS12, LGALS17A, LGALS3, LGALS3BP,
LGALS4, LGALS8, LGALS8-AS1, LGALS9, LGALSL, LGI1, LGI2, LGI4, LGR4, LGR5, LGR6, LHB, LHCGR, LHFPL2, LHFPL3, LHFPL4, LHFPL5, LHFPL6, LHPP, LHX1, LHX2, LHX4, LHX5, LHX6, LHX8,
LIAS, LIAT1, LIF, LIG1, LIG3, LIG4, LIM2, LIMA1, LIMCH1, LIMD1, LIMD2, LIME1, LIMK1, LIMK2, LIMS1, LIMS2, LIN28B, LIN37, LIN52, LIN54, LIN7A, LIN7B, LIN7C, LIN9, LINC00028,
LINC00092, LINC00102, LINC00111, LINC00112, LINC00114, LINC00115, LINC00160, LINC00161, LINC00163, LINC00173, LINC00189, LINC00207, LINC00222, LINC00226, LINC00229, LINC00235, LINC00239, LINC00240, LINC00242, LINC00254, LINC00261, LINC00265, LINC00273, LINC00299, LINC00304,
LINC00307, LINC00310, LINC00313, LINC00319, LINC00323, LINC00324, LINC00327, LINC00336, LINC00339, LINC00347, LINC00421, LINC00460, LINC00466, LINC00467, LINC00472, LINC00473, LINC00474, LINC00475, LINC00479, LINC00482, LINC00485, LINC00486, LINC00487, LINC00511, LINC00518,
LINC00523, LINC00525, LINC00526, LINC00574, LINC00593, LINC00612, LINC00619, LINC00652, LINC00696, LINC00862, LINC01011, LINC01121, LINC01148, LINC01194, LINC01465, LINC01547, LINC01549, LINC01550, LINC01551, LINC01555, LINC01558, LINC01587, LINC01588, LINC01599, LINC01600,
LINC01621, LINC01816, LINC01963, LINC02210, LINC02381, LINC02389, LINC02693, LINC02716, LINC02817, LINC02870, LINC02872, LINC02875, LINC02897, LINC02901, LINC02902, LINC02908, LINC02909, LINC02913, LINC03033, LINC03040, LINC03042, LINGO1, LINS1, LIPA, LIPC,
LIPG, LIPT1, LIPT2, LITAF, LIX1, LKAAEAR1, LLGL1, LLGL2, LLPH, LMAN2, LMAN2L, LMBR1, LMBR1L, LMBRD1, LMBRD2, LMCD1, LMF1, LMF2, LMLN, LMNA, LMNB1, LMNB2, LMNTD1, LMO1, LMO3,
LMO4, LMO7, LMOD1, LMOD3, LMTK1, LMTK2, LMTK3, LMX1A, LMX1B, LNPEP, LNPK, LNX1, LNX2, LOC100126784, LOC100128076, LOC100128164, LOC100128239, LOC100128398, LOC100128531, LOC100128682, LOC100128993, LOC100129027, LOC100129046, LOC100129361, LOC100129518,
LOC100129520, LOC100129620, LOC100129917, LOC100130093, LOC100130238, LOC100130264, LOC100130357, LOC100130417, LOC100130451, LOC100130691, LOC100130700, LOC100130872, LOC100130880, LOC100130950, LOC100130987, LOC100130992, LOC100131347, LOC100131496, LOC100131564, LOC100131655, LOC100131691, LOC100132111, LOC100132215, LOC100132352, LOC100132356,
LOC100132781, LOC100132891, LOC100133091, LOC100133286, LOC100133315, LOC100133461, LOC100134317, LOC100134368, LOC100134868, LOC100190940, LOC100192426, LOC100240735, LOC100268168, LOC100270746, LOC100270804, LOC100271832, LOC100272217, LOC100286922, LOC100287010, LOC100287015, LOC100287036, LOC100287042, LOC100287846, LOC100287944, LOC100288069,
LOC100288181, LOC100288748, LOC100288814, LOC100288842, LOC100288846, LOC100288911, LOC100288974, LOC100289230, LOC100289361, LOC100289473, LOC100289495, LOC100289511, LOC100289561, LOC100289656, LOC100294362, LOC100335030, LOC100379224, LOC100499194, LOC100499484, LOC100499489, LOC100505478, LOC100505549, LOC100505622, LOC100505658, LOC100505666,
LOC100505767, LOC100505782, LOC100505795, LOC100505918, LOC100505978, LOC100506023, LOC100506071, LOC100506178, LOC100506314, LOC100506368, LOC100506469, LOC100506474, LOC100506688, LOC100506746, LOC100506804, LOC100507053, LOC100507140, LOC100507156, LOC100507194, LOC100507205, LOC100507217, LOC100507250, LOC100507346, LOC100507351, LOC100507373,
LOC100507424, LOC100507501, LOC100507557, LOC100507564, LOC100507577, LOC100507600, LOC100507634, LOC100630918, LOC100630923, LOC100631378, LOC100652770, LOC102723545, LOC113230, LOC143188, LOC145783, LOC145837, LOC145845, LOC146513, LOC148413, LOC148709, LOC150776, LOC150935, LOC152225, LOC153684, LOC154449,
LOC154761, LOC155060, LOC200772, LOC253044, LOC256880, LOC257396, LOC283194, LOC283299, LOC283332, LOC283335, LOC283683, LOC283710, LOC283731, LOC283856, LOC283922, LOC284009, LOC284023, LOC284080, LOC284294, LOC284395, LOC284632, LOC284648, LOC284788, LOC284837, LOC284950,
LOC285484, LOC285626, LOC285740, LOC285847, LOC286059, LOC286189, LOC286190, LOC286238, LOC286437, LOC339529, LOC339593, LOC339803, LOC339807, LOC339874, LOC344967, LOC374443, LOC375196, LOC389247, LOC389332, LOC389705, LOC389765, LOC391322, LOC399715, LOC399815, LOC400548,
LOC400927, LOC400940, LOC401052, LOC401463, LOC439994, LOC440028, LOC440117, LOC440600, LOC440700, LOC441242, LOC441601, LOC442497, LOC494127, LOC554206, LOC554223, LOC63930, LOC642236, LOC642846, LOC642852, LOC643339, LOC643542, LOC643770, LOC643923, LOC644145, LOC644189,
LOC644656, LOC644838, LOC644961, LOC645513, LOC646626, LOC646762, LOC646862, LOC646903, LOC646938, LOC646999, LOC647323, LOC648691, LOC648987, LOC650226, LOC652276, LOC653486, LOC727710, LOC727896, LOC728084, LOC728175, LOC728392, LOC728613, LOC728730, LOC728743, LOC728752,
LOC728819, LOC729506, LOC729609, LOC729911, LOC729966, LOC729970, LOC730101, LOC730102, LOC730668, LOC81691, LOC90784, LOC91450, LOC93622, LOH12CR2, LONP1, LONP2, LONRF1, LONRF2, LONRF3, LOX, LOXHD1, LOXL1, LOXL2, LOXL3, LOXL4,
LPA, LPAR1, LPAR2, LPAR3, LPAR6, LPCAT1, LPCAT2, LPCAT3, LPCAT4, LPGAT1, LPIN1, LPIN2, LPIN3, LPL, LPP, LPP-AS2, LPXN, LRAT, LRATD1, LRATD2, LRBA, LRCH1, LRCH3, LRCH4, LRCOL1,
LRFN2, LRFN3, LRFN4, LRFN5, LRG1, LRIF1, LRIG1, LRIG2, LRIG3, LRMDA, LRP1, LRP10, LRP11, LRP12, LRP1B, LRP2, LRP2BP, LRP4, LRP5, LRP5L, LRP6, LRP8, LRPAP1, LRPPRC, LRRC1,
LRRC10B, LRRC15, LRRC17, LRRC2, LRRC20, LRRC23, LRRC24, LRRC26, LRRC27, LRRC28, LRRC3, LRRC32, LRRC34, LRRC36, LRRC37A3, LRRC37A5P, LRRC37B, LRRC38, LRRC3B, LRRC3C, LRRC4, LRRC40, LRRC41, LRRC42, LRRC45,
LRRC46, LRRC49, LRRC4C, LRRC52, LRRC56, LRRC57, LRRC58, LRRC59, LRRC61, LRRC66, LRRC71, LRRC73, LRRC75A, LRRC75B, LRRC8A, LRRC8B, LRRC8C, LRRC8C-DT, LRRC8D, LRRC8E, LRRFIP1, LRRFIP2, LRRIQ3, LRRK1, LRRN1,
LRRN2, LRRN3, LRRN4, LRRN4CL, LRRTM1, LRRTM2, LRRTM3, LRRTM4, LRSAM1, LRTM2, LRTOMT, LRWD1, LSAMP, LSG1, LSM1, LSM10, LSM11, LSM12, LSM14A, LSM14B, LSM2, LSM3, LSM4, LSM5, LSM6,
LSM7, LSMEM1, LSP1, LSR, LSS, LTA, LTAP1, LTB, LTB4R, LTB4R2, LTBP1, LTBP2, LTBP3, LTBP4, LTBR, LTC4S, LTK, LTN1, LTO1, LTV1, LUC7L, LUC7L2, LUM, LURAP1, LURAP1L,
LUZP1, LUZP2, LUZP6, LVRN, LXN, LY6D, LY6E, LY6E-DT, LY6G5B, LY6G5C, LY6K, LY6S-AS1, LY75, LY75-CD302, LY86, LY96, LYAR, LYL1, LYN, LYNX1, LYPD1, LYPD6, LYPD6B, LYPLA2, LYPLAL1,
LYRM1, LYRM2, LYRM4, LYRM7, LYRM9, LYSMD1, LYSMD2, LYSMD3, LYSMD4, LYST, LYZ, LYZL4, LYZL6, LZIC, LZTFL1, LZTR1, LZTS2, LZTS3, M1AP, M6PR, MAB21L1, MAB21L2, MAB21L4, MACC1, MACF1,
MACIR, MACROD1, MACROD2, MACROD2-AS1, MACROH2A1, MACROH2A2, MAD1L1, MAD2L1, MAD2L1BP, MAD2L2, MADCAM1, MADD, MAEA, MAEL, MAF, MAF1, MAFA, MAFB, MAFF, MAFG, MAFG-AS1, MAFK, MAGEA4, MAGEA5P, MAGEA8,
MAGEB2, MAGEB6, MAGED1, MAGED2, MAGEE1, MAGEE2, MAGEF1, MAGEH1, MAGEL2, MAGI1, MAGI2, MAGI2-AS3, MAGI3, MAGIX, MAGOH, MAGOHB, MAGT1, MAIP1, MAK, MAL, MAL2, MALAT1, MALL, MALSU1, MALT1,
MAMDC2, MAMDC4, MAML1, MAML2, MAML3, MAMLD1, MAMSTR, MAN1A1, MAN1A2, MAN1B1, MAN1C1, MAN2A1, MAN2A2, MAN2B1, MAN2B2, MAN2C1, MANBA, MANBAL, MANEA, MANEAL, MANSC1, MANSC4, MAOA, MAOB, MAP10,
MAP1A, MAP1B, MAP1LC3B, MAP1LC3B2, MAP1LC3C, MAP2, MAP2K1, MAP2K2, MAP2K3, MAP2K4, MAP2K5, MAP2K6, MAP2K7, MAP3K1, MAP3K10, MAP3K11, MAP3K12, MAP3K13, MAP3K14, MAP3K15, MAP3K21, MAP3K3, MAP3K4, MAP3K5, MAP3K6,
MAP3K8, MAP4, MAP4K1, MAP4K2, MAP4K3, MAP4K4, MAP4K5, MAP6, MAP6D1, MAP7, MAP7D1, MAP9, MAPDA, MAPK1, MAPK11, MAPK13, MAPK14, MAPK1IP1L, MAPK3, MAPK6, MAPK7, MAPK8, MAPK8IP1, MAPK8IP2, MAPK8IP3,
MAPK9, MAPKAP1, MAPKAPK2, MAPKAPK3, MAPKAPK5, MAPKAPK5-AS1, MAPKBP1, MAPRE1, MAPRE2, MAPT, MARCHF1, MARCHF10, MARCHF11, MARCHF2, MARCHF3, MARCHF4, MARCHF5, MARCHF6, MARCHF7, MARCHF8, MARCHF9, MARCKS, MARCKSL1, MARF1, MARK1,
MARK2, MARK2P9, MARK3, MARK4, MARS1, MARS2, MARVELD1, MARVELD2, MARVELD3, MAS1, MASP1, MASP2, MAST1, MAST2, MAST3, MAST4, MASTL, MAT1A, MAT2A, MAT2B, MATCAP1, MATCAP2, MATK, MATN1, MATN2,
MATN4, MATR3, MAU2, MAVS, MAX, MAZ, MB, MB21D2, MBD1, MBD2, MBD3, MBD4, MBD5, MBD6, MBL2, MBLAC1, MBLAC2, MBNL1, MBNL2, MBNL3, MBOAT1, MBOAT2, MBOAT4, MBOAT7, MBP,
MBTD1, MBTPS1, MBTPS2, MC1R, MC3R, MC4R, MC5R, MCAM, MCAT, MCC, MCCC1, MCCC2, MCEE, MCEMP1, MCF2L, MCF2L-AS1, MCF2L2, MCFD2, MCHR1, MCIDAS, MCL1, MCM10, MCM3, MCM3AP, MCM3AP-AS1,
MCM5, MCM6, MCM7, MCM8, MCM9, MCMBP, MCMDC2, MCOLN1, MCOLN2, MCOLN3, MCPH1, MCRIP1, MCRIP2, MCRS1, MCTP1, MCTS1, MCU, MCUB, MCUR1, MDC1, MDFIC, MDGA1, MDGA2, MDH1, MDH2,
MDK, MDM2, MDM4, MDN1, MDP1, ME1, ME2, ME3, MEA1, MEAF6, MECOM, MECR, MED10, MED11, MED12, MED12L, MED13, MED13L, MED14, MED15, MED17, MED18, MED19, MED20, MED21,
MED22, MED23, MED25, MED26, MED27, MED29, MED30, MED4, MED7, MED8, MED9, MEF2A, MEF2B, MEF2D, MEFV, MEG3, MEGF10, MEGF11, MEGF8, MEGF9, MEIG1, MEIOB, MEIOC, MEIS1, MEIS2,
MEIS3, MELTF, MELTF-AS1, MEMO1, MEN1, MEOX2, MEP1B, MEPCE, MEPE, MERTK, MESD, MESP1, MESP2, MEST, MESTIT1, MET, METAP1, METAP1D, METAP2, METRN, METRNL, METTL1, METTL13, METTL15, METTL16,
METTL17, METTL18, METTL21A, METTL23, METTL24, METTL25, METTL26, METTL2A, METTL2B, METTL3, METTL4, METTL5, METTL6, METTL8, METTL9, MEX3B, MEX3C, MFAP1, MFAP2, MFAP3, MFAP3L, MFAP4, MFAP5, MFF, MFGE8,
MFHAS1, MFN1, MFN2, MFSD1, MFSD11, MFSD12, MFSD2A, MFSD2B, MFSD6, MFSD6L, MFSD8, MGA, MGAM, MGARP, MGAT1, MGAT2, MGAT4A, MGAT4B, MGAT4C, MGAT5, MGAT5B, MGC12916, MGC16025, MGC16275, MGC27382,
MGC2889, MGC45800, MGC72080, MGLL, MGME1, MGMT, MGP, MGRN1, MGST2, MGST3, MIA-RAB4B, MIA2, MIA3, MIAT, MIB1, MIB2, MICAL1, MICAL2, MICAL3, MICALL1, MICALL2, MICOS10, MICOS10-NBL1, MICOS13, MICU1,
MICU2, MICU3, MID1IP1, MID2, MIDEAS, MIDN, MIEF1, MIEF2, MIEN1, MIER1, MIER3, MIF, MIF4GD, MIGA1, MIGA2, MIIP, MILR1, MIMS1, MIMS2, MIMT1, MINAR1, MINDY1, MINDY2, MINDY3, MINDY4,
MINK1, MINPP1, MIOS, MIOX, MIPEP, MIPOL1, MIR1-1, MIR1-1HG, MIR100HG, MIR101-1, MIR101-2, MIR103A1, MIR103A2, MIR107, MIR10B, MIR1180, MIR1181, MIR1185-1, MIR1199, MIR1204, MIR1207, MIR1208, MIR122, MIR1224, MIR1225,
MIR1226, MIR1227, MIR1228, MIR1234, MIR1237, MIR1238, MIR124-1, MIR124-2, MIR124-3, MIR1243, MIR1245A, MIR1245B, MIR1247, MIR1249, MIR1250, MIR1252, MIR1253, MIR1258, MIR125B1, MIR125B2, MIR126, MIR1260B, MIR1265, MIR128-2, MIR1281,
MIR1284, MIR1287, MIR1288, MIR129-1, MIR129-2, MIR1292, MIR1293, MIR1306, MIR130A, MIR130B, MIR1322, MIR1323, MIR1324, MIR134, MIR1343, MIR135B, MIR137, MIR138-1, MIR141, MIR142, MIR143, MIR145, MIR1468, MIR1469, MIR146B,
MIR1470, MIR148A, MIR148B, MIR149, MIR152, MIR153-1, MIR1538, MIR1539, MIR154, MIR155, MIR155HG, MIR17, MIR17HG, MIR181A1, MIR181A2HG, MIR181B1, MIR181C, MIR182, MIR183, MIR184, MIR187, MIR18A, MIR1908, MIR191, MIR1915,
MIR1915HG, MIR192, MIR193A, MIR193B, MIR194-2, MIR195, MIR197, MIR199A1, MIR199A2, MIR199B, MIR19A, MIR19B1, MIR200A, MIR200B, MIR200C, MIR202, MIR203A, MIR203B, MIR205, MIR20A, MIR21, MIR2110, MIR2116, MIR216A, MIR218-2,
MIR22, MIR221, MIR222, MIR223, MIR2276, MIR2277, MIR2278, MIR22HG, MIR2392, MIR23A, MIR23AHG, MIR23B, MIR24-1, MIR24-2, MIR25, MIR2682, MIR26A1, MIR26B, MIR27A, MIR27B, MIR2861, MIR296, MIR298, MIR29A, MIR300,
MIR301B, MIR3065, MIR3074, MIR30A, MIR30C1, MIR3124, MIR3128, MIR3130-1, MIR3130-2, MIR3131, MIR3138, MIR3141, MIR3142, MIR3143, MIR3145, MIR3148, MIR3150A, MIR3150B, MIR3154, MIR3155A, MIR3155B, MIR3158-1, MIR3158-2, MIR3165, MIR3167,
MIR3170, MIR3175, MIR3176, MIR3180-4, MIR3185, MIR3188, MIR3189, MIR3190, MIR3191, MIR3193, MIR3194, MIR3196, MIR3197, MIR3198-2, MIR3199-1, MIR3199-2, MIR31HG, MIR3200, MIR3201, MIR320A, MIR320B1, MIR320C1, MIR323B, MIR330, MIR335,
MIR338, MIR339, MIR33B, MIR345, MIR34B, MIR34C, MIR3529, MIR3591, MIR3605, MIR3609, MIR3613, MIR3614, MIR3615, MIR3616, MIR3618, MIR362, MIR3621, MIR3646, MIR3648-1, MIR3649, MIR3650, MIR3651, MIR3652, MIR3654, MIR3655,
MIR3656, MIR3658, MIR3659, MIR365A, MIR3661, MIR3663, MIR3664, MIR3665, MIR3677, MIR3678, MIR3684, MIR3687-1, MIR369, MIR3692, MIR375, MIR376A1, MIR376A2, MIR376B, MIR376C, MIR378D2, MIR382, MIR3907, MIR3911, MIR3913-1, MIR3913-2,
MIR3917, MIR3921, MIR3925, MIR3928, MIR3935, MIR3936, MIR3936HG, MIR3939, MIR3940, MIR3960, MIR3973, MIR3976, MIR3978, MIR409, MIR410, MIR412, MIR424, MIR425, MIR4252, MIR4253, MIR4254, MIR4257, MIR4258, MIR4262, MIR4266,
MIR4269, MIR4274, MIR4276, MIR4279, MIR4281, MIR4287, MIR4289, MIR429, MIR4290, MIR4291, MIR4304, MIR4308, MIR4309, MIR4311, MIR4317, MIR4318, MIR4319, MIR4322, MIR4323, MIR4324, MIR4420, MIR4422, MIR4423, MIR4426, MIR4429,
MIR4434, MIR4435-1, MIR4435-2, MIR4436A, MIR4437, MIR4439, MIR4440, MIR4442, MIR4443, MIR4449, MIR4453, MIR4453HG, MIR4456, MIR4461, MIR4462, MIR4466, MIR4469, MIR4470, MIR4471, MIR4472-2, MIR4479, MIR4488, MIR4492, MIR4493, MIR449A,
MIR449B, MIR449C, MIR4500HG, MIR4505, MIR4513, MIR4514, MIR4515, MIR4519, MIR4520-1, MIR4520-2, MIR4521, MIR4522, MIR4523, MIR4526, MIR4529, MIR4530, MIR4531, MIR4536-1, MIR4540, MIR455, MIR4633, MIR4638, MIR4641, MIR4645, MIR4646,
MIR4647, MIR4648, MIR4649, MIR4651, MIR4652, MIR4653, MIR4655, MIR4657, MIR4658, MIR4659A, MIR4659B, MIR4663, MIR4664, MIR4665, MIR4666A, MIR4669, MIR4672, MIR4673, MIR4674, MIR4677, MIR4678, MIR4683, MIR4686, MIR4687, MIR4690
